positive regulation of mating type switching
Candida albicans SC5314, Gene Ontology annotations

Any process that activates or increases the frequency, rate or extent of mating type switching.

Identifier: GO:0031496
Synonyms: up regulation of mating type switching; up-regulation of mating type switching; upregulation of mating type switching
Parent terms: is a regulation of mating type switching; is a positive regulation of developmental process; is a positive regulation of reproductive process
Regulates: positively regulates mating type switching
Aspect: biological process
Evidence codes: IDA direct assay

Genes annotated directly (1):
- FUN30: acts upstream of or within, IDA PMID:36896644
